Organism: Homo sapiens
Source: Enrichr library Rummagene transcription factors
Set type: gene sets mined from supplementary tables of open-access papers
Resource: https://rummagene.com/

Genes (75):
- KAT6A (lysine acetyltransferase 6A)
- MYBL1 (MYB proto-oncogene like 1)
- MYCBP2 (MYC binding protein 2)
- MYCN (MYCN proto-oncogene, bHLH transcription factor)
- MYH1 (myosin heavy chain 1)
- MYOM2 (myomesin 2)
- N4BP1 (NEDD4 binding protein 1)
- NAA16 (N-alpha-acetyltransferase 16, NatA auxiliary subunit)
- NAB2 (NGFI-A binding protein 2)
- NAP1L3 (nucleosome assembly protein 1 like 3)
- NAPSA (napsin A aspartic peptidase)
- NCAM2 (neural cell adhesion molecule 2)
- NCAPG (non-SMC condensin I complex subunit G)
- NDUFS3 (NADH:ubiquinone oxidoreductase core subunit S3)
- NFIB (nuclear factor I B)
- NFIX (nuclear factor I X)
- NLGN2 (neuroligin 2)
- NLRC3 (NLR family CARD domain containing 3)
- NLRP12 (NLR family pyrin domain containing 12)
- NOTCH1 (notch receptor 1)
- NOTUM (notum, palmitoleoyl-protein carboxylesterase)
- NPC1 (NPC intracellular cholesterol transporter 1)
- NR1H3 (nuclear receptor subfamily 1 group H member 3)
- NRCAM (neuronal cell adhesion molecule)
- NSD1 (nuclear receptor binding SET domain protein 1)
- NT5C3A (5'-nucleotidase, cytosolic IIIA)
- NTNG1 (netrin G1)
- NUP50 (nucleoporin 50)
- NXPH4 (neurexophilin 4)
- OBSCN (obscurin, cytoskeletal calmodulin and titin-interacting RhoGEF)
- OPN3 (opsin 3)
- OPRK1 (opioid receptor kappa 1)
- OPRM1 (opioid receptor mu 1)
- OR10A2 (olfactory receptor family 10 subfamily A member 2)
- OR10A5 (olfactory receptor family 10 subfamily A member 5)
- OR10H1 (olfactory receptor family 10 subfamily H member 1)
- OR10H2 (olfactory receptor family 10 subfamily H member 2)
- OR10H5 (olfactory receptor family 10 subfamily H member 5)
- OR10J1 (olfactory receptor family 10 subfamily J member 1)
- OR13D1 (olfactory receptor family 13 subfamily D member 1)
- OR2W3 (olfactory receptor family 2 subfamily W member 3)
- OR5D18 (olfactory receptor family 5 subfamily D member 18)
- OR5L1 (olfactory receptor family 5 subfamily L member 1)
- OR5L2 (olfactory receptor family 5 subfamily L member 2)
- OR6K3 (olfactory receptor family 6 subfamily K member 3)
- OR8B8 (olfactory receptor family 8 subfamily B member 8)
- OSR1 (odd-skipped related transcription factor 1)
- OTP (orthopedia homeobox)
- OVOL1 (ovo like transcriptional repressor 1)
- PABPC1 (poly(A) binding protein cytoplasmic 1)
- PABPC3 (poly(A) binding protein cytoplasmic 3)
- PAPPA2 (pappalysin 2)
- PAX2 (paired box 2)
- PC (pyruvate carboxylase)
- PCDH18 (protocadherin 18)
- PCDHA2 (protocadherin alpha 2)
- PCDHB10 (protocadherin beta 10)
- PCDHB11 (protocadherin beta 11)
- PCDHB12 (protocadherin beta 12)
- PCDHB9 (protocadherin beta 9)
- PCDHGB4 (protocadherin gamma subfamily B, 4)
- PCDHGC3 (protocadherin gamma subfamily C, 3)
- PCF11 (PCF11 cleavage and polyadenylation factor subunit)
- PDE3B (phosphodiesterase 3B)
- PDE8A (phosphodiesterase 8A)
- PDZD2 (PDZ domain containing 2)
- PGR (progesterone receptor)
- PHC2 (polyhomeotic homolog 2)
- PHF2 (PHD finger protein 2)
- PHF20 (PHD finger protein 20)
- PHOX2B (paired like homeobox 2B)
- PIGO (phosphatidylinositol glycan anchor biosynthesis class O)
- PIK3CA (phosphatidylinositol-4,5-bisphosphate 3-kinase catalytic subunit alpha)
- TENM2 (teneurin transmembrane protein 2)
- TENM4 (teneurin transmembrane protein 4)

Set: PMC3708595-NIHMS474972-supplement-1.pdf-8-MYB MYB
Study: PMC3708595
